Organism: Homo sapiens
Source: miEAA, GO Annotations indirect mature

microRNAs (466):
hsa-let-7c-5p, hsa-let-7f-2-3p, hsa-miR-1-3p, hsa-miR-103a-3p, hsa-miR-105-5p, hsa-miR-106b-5p, hsa-miR-107, hsa-miR-10a-3p, hsa-miR-1185-1-3p, hsa-miR-1185-2-3p, hsa-miR-1185-5p, hsa-miR-1200, hsa-miR-1224-3p, hsa-miR-1225-3p, hsa-miR-1225-5p, hsa-miR-1226-3p, hsa-miR-1226-5p, hsa-miR-1228-3p, hsa-miR-1233-5p, hsa-miR-1234-3p, hsa-miR-124-3p, hsa-miR-1249-5p, hsa-miR-1256, hsa-miR-125a-5p, hsa-miR-125b-5p,
hsa-miR-126-3p, hsa-miR-1260a, hsa-miR-1260b, hsa-miR-1262, hsa-miR-1264, hsa-miR-127-5p, hsa-miR-1273h-5p, hsa-miR-1277-5p, hsa-miR-1279, hsa-miR-128-3p, hsa-miR-129-5p, hsa-miR-1291, hsa-miR-1295b-3p, hsa-miR-1296-5p, hsa-miR-1297, hsa-miR-1298-5p, hsa-miR-130a-3p, hsa-miR-130b-3p, hsa-miR-132-3p, hsa-miR-1321, hsa-miR-133b, hsa-miR-138-5p, hsa-miR-141-3p, hsa-miR-142-5p, hsa-miR-144-3p,
hsa-miR-145-5p, hsa-miR-1468-3p, hsa-miR-148a-3p, hsa-miR-148b-3p, hsa-miR-149-3p, hsa-miR-149-5p, hsa-miR-150-5p, hsa-miR-152-3p, hsa-miR-1538, hsa-miR-155-3p, hsa-miR-155-5p, hsa-miR-15a-5p, hsa-miR-15b-5p, hsa-miR-16-5p, hsa-miR-17-5p, hsa-miR-181a-5p, hsa-miR-181b-5p, hsa-miR-181c-5p, hsa-miR-181d-5p, hsa-miR-1827, hsa-miR-185-3p, hsa-miR-18a-3p, hsa-miR-190a-3p, hsa-miR-1910-3p, hsa-miR-1914-5p,
hsa-miR-192-5p, hsa-miR-193b-3p, hsa-miR-195-5p, hsa-miR-1972, hsa-miR-199a-5p, hsa-miR-199b-5p, hsa-miR-19a-3p, hsa-miR-19b-3p, hsa-miR-200a-3p, hsa-miR-200b-3p, hsa-miR-200c-3p, hsa-miR-203a-3p, hsa-miR-204-5p, hsa-miR-206, hsa-miR-208a-3p, hsa-miR-208b-3p, hsa-miR-211-3p, hsa-miR-2116-3p, hsa-miR-214-5p, hsa-miR-215-5p, hsa-miR-216a-5p, hsa-miR-217-5p, hsa-miR-218-5p, hsa-miR-22-3p, hsa-miR-221-3p,
hsa-miR-222-3p, hsa-miR-223-5p, hsa-miR-2276-5p, hsa-miR-23a-3p, hsa-miR-23b-3p, hsa-miR-2467-3p, hsa-miR-26a-1-3p, hsa-miR-26a-5p, hsa-miR-26b-3p, hsa-miR-26b-5p, hsa-miR-2909, hsa-miR-29c-3p, hsa-miR-301a-3p, hsa-miR-301b-3p, hsa-miR-3064-5p, hsa-miR-3065-3p, hsa-miR-30a-5p, hsa-miR-30b-3p, hsa-miR-30d-5p, hsa-miR-3120-3p, hsa-miR-3135b, hsa-miR-3151-5p, hsa-miR-3153, hsa-miR-3154, hsa-miR-3161,
hsa-miR-3163, hsa-miR-3173-5p, hsa-miR-3179, hsa-miR-3180, hsa-miR-3180-3p, hsa-miR-3180-5p, hsa-miR-3184-3p, hsa-miR-3196, hsa-miR-32-5p, hsa-miR-3202, hsa-miR-320a-3p, hsa-miR-324-3p, hsa-miR-329-3p, hsa-miR-330-3p, hsa-miR-331-3p, hsa-miR-335-5p, hsa-miR-338-3p, hsa-miR-33b-5p, hsa-miR-340-3p, hsa-miR-342-3p, hsa-miR-34a-3p, hsa-miR-34a-5p, hsa-miR-34c-3p, hsa-miR-3612, hsa-miR-3614-5p,
hsa-miR-3616-3p, hsa-miR-3616-5p, hsa-miR-3619-3p, hsa-miR-362-3p, hsa-miR-3622a-5p, hsa-miR-3650, hsa-miR-3652, hsa-miR-3658, hsa-miR-3662, hsa-miR-3664-3p, hsa-miR-3666, hsa-miR-3688-3p, hsa-miR-3689a-3p, hsa-miR-3689a-5p, hsa-miR-3689b-3p, hsa-miR-3689b-5p, hsa-miR-3689c, hsa-miR-3689e, hsa-miR-3689f, hsa-miR-369-3p, hsa-miR-3692-5p, hsa-miR-3714, hsa-miR-373-3p, hsa-miR-374a-5p, hsa-miR-374b-5p,
hsa-miR-375-3p, hsa-miR-376a-3p, hsa-miR-377-3p, hsa-miR-377-5p, hsa-miR-384, hsa-miR-3924, hsa-miR-3928-5p, hsa-miR-3929, hsa-miR-3936, hsa-miR-3937, hsa-miR-3941, hsa-miR-3960, hsa-miR-410-3p, hsa-miR-424-5p, hsa-miR-4257, hsa-miR-4262, hsa-miR-4267, hsa-miR-4268, hsa-miR-4270, hsa-miR-4271, hsa-miR-4281, hsa-miR-4283, hsa-miR-4287, hsa-miR-429, hsa-miR-4290,
hsa-miR-4295, hsa-miR-431-5p, hsa-miR-4310, hsa-miR-4311, hsa-miR-432-5p, hsa-miR-4323, hsa-miR-4324, hsa-miR-4326, hsa-miR-4423-3p, hsa-miR-4430, hsa-miR-4433a-3p, hsa-miR-4434, hsa-miR-4438, hsa-miR-4441, hsa-miR-4448, hsa-miR-4455, hsa-miR-4465, hsa-miR-4467, hsa-miR-4474-5p, hsa-miR-4476, hsa-miR-4478, hsa-miR-4480, hsa-miR-4482-3p, hsa-miR-4489, hsa-miR-4492,
hsa-miR-4498, hsa-miR-4499, hsa-miR-449a, hsa-miR-449b-5p, hsa-miR-4505, hsa-miR-4510, hsa-miR-4516, hsa-miR-451a, hsa-miR-452-5p, hsa-miR-4524b-3p, hsa-miR-4530, hsa-miR-4531, hsa-miR-4537, hsa-miR-454-3p, hsa-miR-455-3p, hsa-miR-4632-3p, hsa-miR-4638-5p, hsa-miR-4639-5p, hsa-miR-4650-5p, hsa-miR-4668-5p, hsa-miR-4671-3p, hsa-miR-4676-3p, hsa-miR-4684-5p, hsa-miR-4688, hsa-miR-4694-3p,
hsa-miR-4695-5p, hsa-miR-4707-3p, hsa-miR-4708-3p, hsa-miR-4711-5p, hsa-miR-4713-5p, hsa-miR-4717-3p, hsa-miR-4721, hsa-miR-4725-3p, hsa-miR-4728-5p, hsa-miR-4729, hsa-miR-4731-5p, hsa-miR-4739, hsa-miR-4745-3p, hsa-miR-4747-3p, hsa-miR-4747-5p, hsa-miR-4756-5p, hsa-miR-4761-3p, hsa-miR-4768-3p, hsa-miR-4768-5p, hsa-miR-4776-5p, hsa-miR-4777-3p, hsa-miR-4779, hsa-miR-4789-3p, hsa-miR-4789-5p, hsa-miR-484,
hsa-miR-485-5p, hsa-miR-486-3p, hsa-miR-488-3p, hsa-miR-489-3p, hsa-miR-497-5p, hsa-miR-499a-5p, hsa-miR-499b-5p, hsa-miR-5001-5p, hsa-miR-5004-5p, hsa-miR-5008-3p, hsa-miR-500b-3p, hsa-miR-5011-5p, hsa-miR-505-3p, hsa-miR-5093, hsa-miR-510-5p, hsa-miR-511-3p, hsa-miR-512-5p, hsa-miR-5196-5p, hsa-miR-519d-5p, hsa-miR-520a-5p, hsa-miR-520c-3p, hsa-miR-525-5p, hsa-miR-526b-5p, hsa-miR-532-3p, hsa-miR-541-5p,
hsa-miR-543, hsa-miR-544b, hsa-miR-548a-3p, hsa-miR-548aa, hsa-miR-548aj-5p, hsa-miR-548an, hsa-miR-548ao-5p, hsa-miR-548ap-3p, hsa-miR-548ar-3p, hsa-miR-548at-5p, hsa-miR-548aw, hsa-miR-548ax, hsa-miR-548az-3p, hsa-miR-548c-3p, hsa-miR-548e-3p, hsa-miR-548f-3p, hsa-miR-548f-5p, hsa-miR-548g-5p, hsa-miR-548t-3p, hsa-miR-548u, hsa-miR-548x-5p, hsa-miR-5580-3p, hsa-miR-5582-3p, hsa-miR-5582-5p, hsa-miR-5583-3p,
hsa-miR-5584-5p, hsa-miR-5586-5p, hsa-miR-5587-3p, hsa-miR-5589-3p, hsa-miR-5589-5p, hsa-miR-562, hsa-miR-5680, hsa-miR-5681a, hsa-miR-5690, hsa-miR-5692b, hsa-miR-5692c, hsa-miR-5696, hsa-miR-5697, hsa-miR-5700, hsa-miR-5702, hsa-miR-5703, hsa-miR-573, hsa-miR-5787, hsa-miR-579-3p, hsa-miR-586, hsa-miR-603, hsa-miR-6079, hsa-miR-6086, hsa-miR-609, hsa-miR-6090,
hsa-miR-6127, hsa-miR-6129, hsa-miR-613, hsa-miR-6130, hsa-miR-6133, hsa-miR-6134, hsa-miR-615-5p, hsa-miR-627-3p, hsa-miR-627-5p, hsa-miR-628-5p, hsa-miR-6499-3p, hsa-miR-650, hsa-miR-6500-3p, hsa-miR-6504-3p, hsa-miR-6504-5p, hsa-miR-651-3p, hsa-miR-6511a-5p, hsa-miR-6514-3p, hsa-miR-6515-5p, hsa-miR-6516-5p, hsa-miR-664a-3p, hsa-miR-664b-3p, hsa-miR-665, hsa-miR-670-3p, hsa-miR-671-5p,
hsa-miR-6728-3p, hsa-miR-6730-5p, hsa-miR-6733-5p, hsa-miR-6734-5p, hsa-miR-6737-3p, hsa-miR-6739-5p, hsa-miR-6743-5p, hsa-miR-6752-3p, hsa-miR-6754-5p, hsa-miR-6755-5p, hsa-miR-6757-3p, hsa-miR-6761-5p, hsa-miR-6770-3p, hsa-miR-6771-3p, hsa-miR-6772-3p, hsa-miR-6772-5p, hsa-miR-6776-5p, hsa-miR-6777-5p, hsa-miR-6778-5p, hsa-miR-6779-5p, hsa-miR-6780a-5p, hsa-miR-6780b-5p, hsa-miR-6783-5p, hsa-miR-6785-5p, hsa-miR-6796-3p,
hsa-miR-6797-5p, hsa-miR-6798-5p, hsa-miR-6799-3p, hsa-miR-6799-5p, hsa-miR-6806-3p, hsa-miR-6807-5p, hsa-miR-6811-3p, hsa-miR-6816-5p, hsa-miR-6817-3p, hsa-miR-6820-5p, hsa-miR-6825-5p, hsa-miR-6827-3p, hsa-miR-6828-5p, hsa-miR-6833-3p, hsa-miR-6834-5p, hsa-miR-6838-5p, hsa-miR-6840-3p, hsa-miR-6842-3p, hsa-miR-6849-3p, hsa-miR-6867-5p, hsa-miR-6870-3p, hsa-miR-6871-3p, hsa-miR-6872-5p, hsa-miR-6873-3p, hsa-miR-6876-5p,
hsa-miR-6882-3p, hsa-miR-6883-5p, hsa-miR-6884-3p, hsa-miR-6884-5p, hsa-miR-6889-5p, hsa-miR-6894-5p, hsa-miR-7-5p, hsa-miR-7106-5p, hsa-miR-7107-5p, hsa-miR-7108-3p, hsa-miR-7110-3p, hsa-miR-7151-3p, hsa-miR-7151-5p, hsa-miR-7154-3p, hsa-miR-7157-3p, hsa-miR-7157-5p, hsa-miR-7159-3p, hsa-miR-7160-5p, hsa-miR-7161-5p, hsa-miR-7162-3p, hsa-miR-762, hsa-miR-7850-5p, hsa-miR-7854-3p, hsa-miR-7856-5p, hsa-miR-7977,
hsa-miR-8064, hsa-miR-8072, hsa-miR-8081, hsa-miR-8087, hsa-miR-8485, hsa-miR-873-3p, hsa-miR-874-5p, hsa-miR-885-3p, hsa-miR-892c-3p, hsa-miR-9-5p, hsa-miR-92a-2-5p, hsa-miR-92a-3p, hsa-miR-92b-3p, hsa-miR-937-5p, hsa-miR-9500, hsa-miR-98-5p

microRNA set: response to insulin (GO:0032868)
